Organism: Homo sapiens
Source: Enrichr library DisGeNET
Set type: genes associated with a disease
Resource: https://www.disgenet.org

Genes (77):
- A2ML1 (alpha-2-macroglobulin like 1)
- ABCC9 (ATP binding cassette subfamily C member 9)
- AGA (aspartylglucosaminidase)
- AIP (AHR interacting HSP90 co-chaperone)
- AMER1 (APC membrane recruitment protein 1)
- ANTXR1 (ANTXR cell adhesion molecule 1)
- ARID1A (AT-rich interaction domain 1A)
- ARID1B (AT-rich interaction domain 1B)
- ARID2 (AT-rich interaction domain 2)
- ATRX (ATRX chromatin remodeler)
- BAZ1B (bromodomain adjacent to zinc finger domain 1B)
- BRAF (B-Raf proto-oncogene, serine/threonine kinase)
- CAMTA1 (calmodulin binding transcription activator 1)
- CDKL5 (cyclin dependent kinase like 5)
- CDT1 (chromatin licensing and DNA replication factor 1)
- CLIP2 (CAP-Gly domain containing linker protein 2)
- COL11A1 (collagen type XI alpha 1 chain)
- CUL4B (cullin 4B)
- CUL7 (cullin 7)
- CYP24A1 (cytochrome P450 family 24 subfamily A member 1)
- DEAF1 (DEAF1 transcription factor)
- ECM1 (extracellular matrix protein 1)
- ELN (elastin)
- FBN1 (fibrillin 1)
- FTSJ1 (FtsJ RNA 2'-O-methyltransferase 1)
- FUCA1 (alpha-L-fucosidase 1)
- GLA (galactosidase alpha)
- GNS (glucosamine (N-acetyl)-6-sulfatase)
- GPR101 (G protein-coupled receptor 101)
- GTF2I (general transcription factor IIi)
- GTF2IRD1 (GTF2I repeat domain containing 1)
- HECW2 (HECT, C2 and WW domain containing E3 ubiquitin protein ligase 2)
- HRAS (HRas proto-oncogene, GTPase)
- IDS (iduronate 2-sulfatase)
- INSR (insulin receptor)
- KAT6B (lysine acetyltransferase 6B)
- KCNH1 (potassium voltage-gated channel subfamily H member 1)
- KIF11 (kinesin family member 11)
- KRAS (KRas proto-oncogene, GTPase)
- LIMK1 (LIM domain kinase 1)
- LTBP3 (latent transforming growth factor beta binding protein 3)
- LZTR1 (leucine zipper like post translational regulator 1)
- MED12 (mediator complex subunit 12)
- MLXIPL (MLX interacting protein like)
- NAGA (alpha-N-acetylgalactosaminidase)
- NANS (N-acetylneuraminate synthase)
- NEU1 (neuraminidase 1)
- NRAS (NRAS proto-oncogene, GTPase)
- ORC1 (origin recognition complex subunit 1)
- ORC6 (origin recognition complex subunit 6)
- PHGDH (phosphoglycerate dehydrogenase)
- PIGL (phosphatidylinositol glycan anchor biosynthesis class L)
- PSMB8 (proteasome 20S subunit beta 8)
- PTPN11 (protein tyrosine phosphatase non-receptor type 11)
- RAF1 (Raf-1 proto-oncogene, serine/threonine kinase)
- RASA2 (RAS p21 protein activator 2)
- RBMX (RNA binding motif protein X-linked)
- RET (ret proto-oncogene)
- RFC2 (replication factor C subunit 2)
- RIN2 (Ras and Rab interactor 2)
- RIT1 (Ras like without CAAX 1)
- RNF135 (ring finger protein 135)
- RPS6KA3 (ribosomal protein S6 kinase A3)
- RRAS (RAS related)
- SIN3A (SIN3 transcription regulator family member A)
- SMARCA2 (SWI/SNF related BAF chromatin remodeling complex subunit ATPase 2)
- SMARCA4 (SWI/SNF related BAF chromatin remodeling complex subunit ATPase 4)
- SMARCB1 (SWI/SNF related BAF chromatin remodeling complex subunit B1)
- SMARCE1 (SWI/SNF related BAF chromatin remodeling complex subunit E1)
- SMG9 (SMG9 nonsense mediated mRNA decay factor)
- SMS (spermine synthase)
- SOS1 (SOS Ras/Rac guanine nucleotide exchange factor 1)
- SOS2 (SOS Ras/Rho guanine nucleotide exchange factor 2)
- SOX11 (SRY-box transcription factor 11)
- SRD5A3 (steroid 5 alpha-reductase 3)
- TBL2 (transducin beta like 2)
- ZBTB20 (zinc finger and BTB domain containing 20)

Gene list: Full lower lip
